Transcription factor: ID4 (inhibitor of DNA binding 4)
Species: Homo sapiens
Database: TFLink, small- and large-scale evidence

Targets (5):
- SOX2 (SRY-box transcription factor 2)
- PDE8A (phosphodiesterase 8A)
- C1GALT1 (core 1 synthase, glycoprotein-N-acetylgalactosamine 3-beta-galactosyltransferase 1)
- BRCA1 (BRCA1 DNA repair associated)
- PPFIA1 (PPFI scaffold protein A1)
